Organism: Homo sapiens
Source: Enrichr library COVID-19 Related Gene Sets 2021
Set type: gene sets from coronavirus studies: infection signatures, host interactors and screen hits
Resource: https://maayanlab.cloud/covid19/

Genes (459):
A1CF, AADAC, ABAT, ABCC2, ABCG1, ABCG2, ACADM, ACADSB, ACE, ACE2, ACER2, ACHE, ACSL5, ADCY9, ADGRG7, ADI1, ADIRF, AFP, AIG1, AK4, AKAP9, AKR1C4, ALDH18A1, ALDOB, ALDOC,
ALOX5AP, ALPI, ANK3, ANKIB1, ANKRD10, ANPEP, AOC1, AP3S1, APOA1, APOB, APOBEC1, APOC3, APPL2, AQP11, AQP3, ARHGAP26, ARRDC4, ASAH2B, ASPM, ATOX1, ATP11B, ATRX, AUH, AURKB, AUTS2,
B4GALT6, BAAT, BCORL1, BDH2, BLNK, BNIP3, BNIP3L, BRCA1, BTD, BTN2A1, BTNL3, BUB1B, C6, CA1, CA13, CA2, CA4, CALCOCO1, CBR1, CCDC170, CCL20, CCNB1, CCNB2, CCNG2, CD2AP,
CD36, CDA, CDCA3, CDH17, CDHR2, CDK19, CEACAM1, CEACAM7, CENPE, CENPF, CENPK, CENPN, CES2, CFB, CHAD, CIDEC, CLCA1, CLIC5, CLRN3, CLYBL, CNNM1, COG8, COPS7B, COX6C, CPAP,
CPD, CPNE2, CPO, CPS1, CREB3L2, CREB3L3, CRYL1, CST3, CYBRD1, CYP27A1, CYP2C19, CYP2C9, CYP2U1, CYP3A4, CYP3A5, DAB2, DGAT1, DGKA, DHRS11, DHRS9, DIRAS2, DMTF1, DNAH12, DNAJC25, DPP4,
DST, DUOX2, ECHDC2, EEF2K, EFHC1, ELL3, ELOVL7, ENPEP, EPHX2, ERBIN, ERICH4, ERP27, ESCO2, ESPL1, ESPN, ETFDH, ETNK1, FABP2, FABP6, FADS6, FAM13A, FAM3C, FARP2, FCGBP, FCGRT,
FLVCR1, FLVCR2, FMO5, FTH1, FUCA1, FUOM, FXYD3, GAB1, GABPB2, GALC, GATM, GBA3, GCHFR, GDA, GDPD2, GDPD3, GGA2, GIPC2, GIT2, GK, GLOD4, GLOD5, GLRX, GLS, GLTPD2,
GLUD1, GNPDA1, GNS, GOLGA4, GPA33, GPD1, GPT, GPT2, GPX3, GRN, GSTA1, GSTA2, GSTM4, GUCA2A, GUCY2C, HACL1, HADHA, HAPLN4, HEBP1, HECA, HELZ, HHLA2, HIBADH, HK2, HLA-G,
HMGB2, HMMR, HNF4G, HOXB5, HPGD, IFNGR2, IL18BP, IL2RG, ING2, INO80D, IRF9, ITM2A, ITM2B, IYD, KCTD13, KDM3A, KDM5D, KIF20B, KLHL24, KLK7, LAMA1, LCN2, LCORL, LDHA, LDHD,
LEAP2, LGALSL, LIPA, LRRC19, LRRC28, LYPD8, MACF1, MAF, MAGED2, MANBA, MAOA, MAOB, MATN2, MCM7, MDK, MDN1, MEP1A, MEP1B, MGAM, MGAT4A, MKI67, MLH3, MLN, MME, MOGAT2,
MS4A10, MS4A8, MSL1, MT1G, MTTP, MTURN, MUC13, MUC17, MUC2, MUC3A, MXI1, MYO15B, MYO1A, NAAA, NAALADL1, NAT2, NAT8B, NCMAP, NDNF, NDRG1, NEK2, NFKBID, NME4, NOS2, NPC2,
NPNT, NUMB, NUSAP1, OAT, ONECUT2, ORMDL3, OTOP3, PAG1, PALM3, PBLD, PCK1, PCK2, PDCD4, PDE8A, PDK3, PDXP, PDZK1IP1, PEPD, PFKFB3, PGRMC2, PHGR1, PHLPP2, PHYH, PI3, PIGR,
PIGZ, PKLR, PLA2G12B, PLD1, PLIN2, PLOD2, PLS1, PNCK, PPP2R3A, PRAP1, PRDM7, PRODH, PROM1, PRR11, PSCA, PTER, PTGR1, PTGR2, PTPN22, PTPRR, PYROXD1, QPRT, RAB3B, RALGPS1, RANBP9,
RARRES1, RBP2, RETNLB, RFWD3, RHOU, RIOK3, RNASE1, RNF123, RNF186, RNF19A, RRM2, SAT2, SCIN, SEC16B, SEC23A, SERPINA1, SESN3, SESTD1, SFRP5, SGK1, SHMT1, SI, SIN3A, SLC10A2, SLC11A2,
SLC15A1, SLC17A4, SLC25A37, SLC26A2, SLC26A3, SLC28A1, SLC2A5, SLC35A5, SLC35F5, SLC35G1, SLC37A4, SLC39A11, SLC39A4, SLC3A1, SLC40A1, SLC43A2, SLC46A3, SLC4A7, SLC51A, SLC51B, SLC5A1, SLC5A3, SLC5A9, SLC6A19, SLC6A4,
SLC6A8, SLC7A9, SMG1, SMIM24, SMLR1, SMPDL3A, SOWAHA, SPCS1, SPPL2A, SREK1, SSUH2, STARD4, STMN1, STOM, STX12, SUCLA2, SUCLG2, SULT1B1, SULT2A1, SUSD2, SUV39H1, SYNPR, SYTL2, TBC1D15, TBC1D2,
TBC1D23, TBCK, TDP2, TFF1, TFF2, TIPE1, TKFC, TM4SF20, TM4SF5, TM6SF2, TMBIM6, TMCC1, TMED4, TMEM120A, TMEM176A, TMEM176B, TMEM220, TMEM236, TMEM253, TMEM41B, TMEM92, TMPRSS2, TMT1B, TNFSF15, TOP2A,
TPK1, TPP1, TPX2, TRANK1, TRIM31, TRIM40, TTR, TUBG2, U2AF1L4, UBE2C, UGCG, UGT2A3, UGT2B17, USP2, UVSSA, VEGFA, VILL, VNN1, VPS13A, VPS13B, WDR48, XPNPEP1, XPNPEP2, YBX2, YPEL3,
ZC3H11A, ZC3H12A, ZFYVE26, ZG16, ZHX1, ZNF223, ZNF224, ZNF292, ZNF770

Gene set: 500 genes down-regulated by SARS-CoV-2 in human intestinal organoids from GSE149312 differentiation 24h
Study: GSE149312
